Structure: pituitary gland (part 1 of 5)
Species: Mus musculus
Database: Alliance of Genome Resources curated wild-type expression
Identifier: EMAPA:35998
Parent terms: is a endocrine gland; part of diencephalon
Child terms with annotated genes: adenohypophysis (369); neurohypophysis (135)
Aspect: anatomical structure

Genes expressed here (2449):
- Rnmt: (TS28, knock-in reporter) PMID:24194600
- Eno1: (TS22, RNA in situ) PMID:17626619; (TS22, RNA in situ) PMID:14681479
- Ilrun (inflammation and lipid regulator with UBA-like and NBR1-like domains): (TS28, knock-in reporter) PMID:24194600
- Siah1b: (TS22, RNA in situ) PMID:14681479
- 9130024F11Rik: (TS22, RNA in situ) PMID:17953485; (TS22, RNA in situ) PMID:14681479
- Pank4 (pantothenate kinase 4): (TS22, RNA in situ) PMID:14681479
- Dse: (TS28, knock-in reporter) PMID:24194600
- Ada: (TS28, RT-PCR)
- Cdh3 (cadherin 3): (TS22, RNA in situ) PMID:14681479
- Htra2: (TS28, knock-in reporter) PMID:24194600
- Dppa1: (TS28, knock-in reporter) PMID:24194600
- Dtymk: (TS22, RNA in situ) PMID:14681479
- Snph: (TS28, knock-in reporter) PMID:24194600
- Pde5a: (TS22, RNA in situ) PMID:14681479
- Nnt: (TS22, RNA in situ) PMID:14681479
- Gabpa: (TS22, RNA in situ) PMID:14681479
- Clk4: (TS28, RT-PCR) PMID:9339371
- Stambp: (TS28, knock-in reporter) PMID:24194600
- Cars1: (TS22, RNA in situ) PMID:14681479
- Gnai2: (TS22, RNA in situ) PMID:14681479
- Bmf: (TS23, RNA in situ) PMID:21267068
- Igh-V7183 (immunoglobulin heavy chain (V7183 family)): (TS28, RT-PCR)
- Rab4a: (TS28, knock-in reporter) PMID:24194600
- Zbtb4: (TS28, knock-in reporter) PMID:24194600
- Nfia: (TS22, RNA in situ) PMID:14681479
- Gstm5: (TS22, RNA in situ) PMID:14681479
- Rspo2: (TS23, RNA in situ) PMID:21267068
- Mmp15: (TS22, RNA in situ) PMID:14681479
- Foxp1: (TS28, knock-in reporter) PMID:24194600
- Nme6: (TS28, knock-in reporter) PMID:24194600
- Prkcq: (TS28, RT-PCR)
- Cyp2j6: (TS22, RNA in situ) PMID:14681479; (TS23, RNA in situ) PMID:21267068
- Flywch1: (TS28, knock-in reporter) PMID:24194600
- Rorc: (TS23, RNA in situ) PMID:21267068
- Lats2: (TS28, RT-PCR)
- Epb41 (erythrocyte membrane protein band 4.1): (TS28, knock-in reporter) PMID:24194600
- Akr1d1 (aldo-keto reductase family 1, member D1): (TS28, knock-in reporter) PMID:24194600
- Syt11: (TS22, RNA in situ) PMID:14681479
- Orai1: (TS28, knock-in reporter) PMID:24194600
- Gdnf: (TS28, RT-PCR)
- Abcc9: (TS22, RNA in situ) PMID:14681479
- Rab3ip: (TS28, knock-in reporter) PMID:24194600
- Acaca: (TS22, RNA in situ) PMID:14681479
- Etv6: (TS22, RNA in situ) PMID:14681479
- Eef1a1: (TS28, RT-PCR)
- Lmnb1 (lamin B1): (TS28, RT-PCR)
- Gpr6: (TS28, RT-PCR)
- Pax7: (TS22, RNA in situ) PMID:14681479; (TS22, RNA in situ) PMID:17953485
- Dazap1: (TS22, RNA in situ) PMID:14681479
- Lama4 (laminin, alpha 4): (TS28, knock-in reporter) PMID:24194600
- Aco2: (TS22, RNA in situ) PMID:14681479; (TS22, RNA in situ) PMID:17626619
- Strn4: (TS28, knock-in reporter) PMID:24194600
- Sstr3: (TS28, RT-PCR)
- Retsat: (TS28, knock-in reporter) PMID:24194600
- Lypd1: (TS23, RNA in situ) PMID:21267068
- Bex6: (TS28, knock-in reporter) PMID:24194600
- Nrcam (neuronal cell adhesion molecule): (TS22, RNA in situ) PMID:14681479
- Adck2: (TS28, knock-in reporter) PMID:24194600
- Gad2: (TS28, RT-PCR)
- Gucy1b1: (TS22, RNA in situ) PMID:14681479; (TS23, RNA in situ) PMID:21267068
- Atp2b2 (ATPase, Ca++ transporting, plasma membrane 2): (TS20, RNA in situ) PMID:10434059; (TS23, RNA in situ) PMID:10434059; 1 more
- Myorg: (TS28, knock-in reporter) PMID:24194600
- Ces2g: (TS22, RNA in situ) PMID:14681479
- Ntf3: (TS22, RNA in situ) PMID:14681479
- Cd4: (TS28, RT-PCR)
- Adi1: (TS22, RNA in situ) PMID:14681479
- Dusp6: (TS23, RNA in situ) PMID:21267068
- Sdc4 (syndecan 4): (TS28, knock-in reporter) PMID:24194600
- Dnaaf2: (TS28, knock-in reporter) PMID:24194600
- Cul5: (TS28, knock-in reporter) PMID:24194600
- Drd4: (TS28, RT-PCR)
- Cyren: (TS28, knock-in reporter) PMID:24194600
- Tnfaip2: (TS24, RNA in situ) PMID:8106408; (TS25, RNA in situ) PMID:8106408; 3 more
- Elk3: (TS24, RNA in situ) PMID:11287193; (TS22, RNA in situ) PMID:14681479; 1 more
- Adcy3: (TS28, RT-PCR); (TS22, RNA in situ) PMID:14681479
- Pkm: (TS22, RNA in situ) PMID:17626619; (TS22, RNA in situ) PMID:14681479
- Igkc: (TS28, RT-PCR)
- Ttyh1: (TS22, RNA in situ) PMID:14681479; (TS22, RNA in situ) PMID:17953485
- Camk2a: (TS28, RT-PCR)
- Ednra: (TS28, knock-in reporter) PMID:24194600
- Slc1a2 (solute carrier family 1 (glial high affinity glutamate transporter), member 2): (TS28, RT-PCR)
- Gpr20: (TS28, knock-in reporter) PMID:24194600
- Spast: (TS22, RNA in situ) PMID:14681479
- Fbp2: (TS28, RT-PCR)
- Sucla2: (TS22, RNA in situ) PMID:17626619; (TS22, RNA in situ) PMID:14681479
- Nr6a1: (TS28, RT-PCR) PMID:19164181; (TS28, knock-in reporter) PMID:24194600
- Pdgfra: (TS22, RNA in situ) PMID:14681479
- Stxbp1: (TS28, knock-in reporter) PMID:24194600
- Adcy6: (TS28, knock-in reporter) PMID:24194600
- Memo1: (TS22, RNA in situ) PMID:14681479; (TS23, knock-in reporter) PMID:26746790
- Otx1 (orthodenticle homeobox 1): (TS22, RNA in situ) PMID:14681479; (TS22, RNA in situ) PMID:17953485
- Fam110d: (TS23, RNA in situ) PMID:21267068
- Epha7: (TS22, RNA in situ) PMID:14681479
- Meis1: (TS20, RT-PCR) PMID:19121383; (TS26, RT-PCR) PMID:19121383; 1 more
- Sema3f: (TS23, RNA in situ) PMID:21267068; (TS28, knock-in reporter) PMID:24194600
- Uqcrh: (TS22, RNA in situ) PMID:14681479
- Trbv14: (TS28, RT-PCR)
- Slc6a9: (TS28, knock-in reporter)
- Map2k3: (TS22, RNA in situ) PMID:14681479
- Dhh: (TS28, RT-PCR)
- Pde2a: (TS28, immunohistochemistry) PMID:19506089; (TS22, RNA in situ) PMID:14681479
- Sned1: (TS25, RNA in situ) PMID:15162516
- Ap3s1: (TS28, knock-in reporter) PMID:24194600
- Vhl: (TS24, RNA in situ) PMID:8521303
- P2ry1: (TS28, RT-PCR)
- Abat: (TS22, RNA in situ) PMID:14681479
- Limk1: (TS28, RT-PCR)
- Cfap68: (TS28, knock-in reporter) PMID:24194600
- Slc25a25: (TS28, knock-in reporter) PMID:24194600
- Cldn9 (claudin 9): (TS23, RNA in situ) PMID:21267068
- Axin2: (TS28, knock-in reporter) PMID:24194600; (TS23, RNA in situ) PMID:21267068
- Rab43: (TS28, knock-in reporter) PMID:24194600
- Sptbn2: (TS28, knock-in reporter) PMID:24194600
- Setd5: (TS22, RNA in situ) PMID:14681479
- Cox7c: (TS28, knock-in reporter) PMID:24194600
- Tmem176b: (TS22, RNA in situ) PMID:14681479
- Slamf9: (TS23, RNA in situ) PMID:21267068
- Tacr3: (TS28, RT-PCR); (TS22, RNA in situ) PMID:14681479
- Acvr1c: (TS28, knock-in reporter) PMID:24194600
- Adm: (TS22, immunohistochemistry) PMID:9724050; (TS24, immunohistochemistry) PMID:9724050; 1 more
- Plat: (TS28, knock-in reporter) PMID:24194600
- Clgn (calmegin): (TS28, RT-PCR)
- Pcyox1: (TS22, RNA in situ) PMID:14681479; (TS23, RNA in situ) PMID:21267068
- Melk: (TS22, RNA in situ) PMID:14681479
- Ccnb1: (TS28, RT-PCR); (TS28, RT-PCR) PMID:22154697
- Mif: (TS22, RNA in situ) PMID:14681479
- Prickle1: (TS20, RNA in situ) PMID:14516664; (TS23, RNA in situ) PMID:21267068
- Itln1: (TS28, immunohistochemistry) PMID:15222482
- Col1a2: (TS28, knock-in reporter) PMID:24194600
- Spp1: (TS28, knock-in reporter) PMID:24194600
- Ly6h: (TS23, RNA in situ) PMID:21267068
- Galnt14: (TS23, RNA in situ) PMID:21267068; (TS22, RNA in situ) PMID:14681479
- Hars1: (TS28, RT-PCR)
- Vegfc: (TS23, RNA in situ) PMID:21267068
- Top3a: (TS28, knock-in reporter) PMID:24194600
- Scgn: (TS23, RNA in situ) PMID:21267068
- Adcy7 (adenylate cyclase 7): (TS28, RT-PCR)
- Eola1: (TS23, RNA in situ) PMID:21267068
- Wnk1: (TS22, RNA in situ) PMID:14681479
- Ndufs2: (TS22, RNA in situ) PMID:14681479
- Tcf25: (TS26, RNA in situ) PMID:12107429
- Rab5a: (TS28, knock-in reporter) PMID:24194600
- Atp6v0a1: (TS22, RNA in situ) PMID:14681479
- Azgp1: (TS28, RT-PCR)
- Itga5 (integrin alpha 5 (fibronectin receptor alpha)): (TS28, RT-PCR)
- Mdm2: (TS28, RT-PCR)
- Cbx5: (TS22, RNA in situ) PMID:14681479
- Ghr: (TS28, RT-PCR)
- Ak3: (TS22, RNA in situ) PMID:14681479
- Gsto1 (glutathione S-transferase omega 1): (TS22, RNA in situ) PMID:14681479
- Ahcy: (TS22, RNA in situ) PMID:14681479
- Ndufv1 (NADH:ubiquinone oxidoreductase core subunit V1): (TS28, knock-in reporter) PMID:24194600
- Pdgfa: (TS28, RT-PCR)
- Rras: (TS28, RT-PCR)
- Wwox: (TS28, immunohistochemistry) PMID:17360458; (TS20, immunohistochemistry) PMID:15026124; 1 more
- Arf2: (TS28, knock-in reporter) PMID:24194600
- Pde1b: (TS28, RT-PCR); (TS22, RNA in situ) PMID:17953485; 1 more
- B3galnt1: (TS28, RT-PCR); (TS22, RNA in situ) PMID:14681479
- Sugt1: (TS28, knock-in reporter) PMID:24194600
- Rasa1: (TS28, knock-in reporter) PMID:24194600
- Arg2: (TS22, RNA in situ) PMID:14681479
- Ggt7: (TS22, RNA in situ) PMID:14681479
- Celf6: (TS28, knock-in reporter) PMID:24194600
- Ms4a1: (TS28, RT-PCR)
- Foxl2: (TS28, knock-in reporter) PMID:38517962
- Cyp7b1: (TS28, RT-PCR); (TS22, RNA in situ) PMID:14681479
- Ano3: (TS20, RNA in situ) PMID:19059364; (TS22, RNA in situ) PMID:19059364
- Rer1: (TS28, knock-in reporter) PMID:24194600
- Trmt112: (TS24, RNA in situ) PMID:22685353
- Chrac1: (TS28, knock-in reporter) PMID:24194600
- Hnrnpc: (TS28, knock-in reporter) PMID:24194600
- Prkch: (TS28, knock-in reporter) PMID:24194600; (TS28, RT-PCR)
- Nfix: (TS22, RNA in situ) PMID:14681479
- Ppm1g: (TS28, RT-PCR)
- Ric8a: (TS28, knock-in reporter) PMID:24194600
- Gzmk: (TS26, RNA in situ) PMID:10407175
- Ascc2: (TS28, knock-in reporter) PMID:24194600
- Rbp1 (retinol binding protein 1, cellular): (TS22, RNA in situ) PMID:1966045
- Srp9: (TS28, knock-in reporter) PMID:24194600
- Gabrq: (TS28, RT-PCR)
- Mir205: (TS28, RT-PCR) PMID:30982661
- Bckdhb: (TS22, RNA in situ) PMID:14681479
- Tcf7l1: (TS23, RNA in situ) PMID:21267068; (TS22, RNA in situ) PMID:14681479
- Cd47: (TS28, RT-PCR)
- Dusp22: (TS22, RNA in situ) PMID:14681479
- Fam120b: (TS28, knock-in reporter) PMID:24194600
- Kif4: (TS22, RNA in situ) PMID:14681479
- Mag: (TS28, RT-PCR); (TS28, knock-in reporter) PMID:24194600
- Nxn: (TS28, knock-in reporter) PMID:24194600
- Kcnq2: (TS28, RT-PCR)
- Asb8: (TS28, knock-in reporter) PMID:24194600
- Nr4a2: (TS26, immunohistochemistry) PMID:18388149; (TS22, immunohistochemistry) PMID:18388149; 3 more
- Rbl2: (TS28, knock-in reporter) PMID:24194600
- Trim24: (TS26, RNA in situ) PMID:10525195; (TS27, RNA in situ) PMID:10525195
- Ghrh: (TS28, RT-PCR)
- Nhlh2: (TS28, knock-in reporter) PMID:24194600
- Fzd4: (TS20, RT-PCR) PMID:18351662; (TS22, RT-PCR) PMID:18351662; 4 more
- Cfi: (TS28, RT-PCR)
- Mrps27: (TS23, RNA in situ) PMID:21267068
- Arf3: (TS22, RNA in situ) PMID:14681479
- Galnt9 (polypeptide N-acetylgalactosaminyltransferase 9): (TS22, RNA in situ) PMID:14681479
- Pisd: (TS22, RNA in situ) PMID:14681479
- Otub1 (OTU domain, ubiquitin aldehyde binding 1): (TS28, knock-in reporter) PMID:24194600
- Prkcd: (TS28, RT-PCR)
- Mir370: (TS23, RNA in situ) PMID:23399934
- Scg2: (TS22, RNA in situ) PMID:14681479; (TS28, RT-PCR); 2 more
- Cd79b: (TS28, RT-PCR)
- Sp4: (TS26, immunohistochemistry) PMID:14576192
- Cyp11a1: (TS26, immunohistochemistry) PMID:14576192
- Sort1: (TS28, knock-in reporter) PMID:24194600; (TS22, RNA in situ) PMID:10064893; 4 more
- Pigp: (TS22, RNA in situ) PMID:14681479
- Zfp346: (TS28, knock-in reporter) PMID:24194600
- Invs: (TS23, RNA in situ) PMID:21267068
- Bdp1: (TS22, RNA in situ) PMID:14681479
- Pudp: (TS28, knock-in reporter) PMID:24194600
- Xpot: (TS28, knock-in reporter) PMID:24194600
- Cyb5d1: (TS28, knock-in reporter) PMID:24194600
- Ddah2: (TS22, RNA in situ) PMID:14681479
- 4933427D14Rik: (TS28, knock-in reporter) PMID:24194600
- Lpp: (TS28, knock-in reporter) PMID:24194600
- Tsc22d4: (TS20, RNA in situ) PMID:11707329
- Bcl2: (TS22, immunohistochemistry) PMID:8030757; (TS28, RT-PCR)
- Rabl6: (TS28, knock-in reporter) PMID:24194600
- Esd: (TS22, RNA in situ) PMID:14681479
- Acot2: (TS22, RNA in situ) PMID:14681479
- Tmpo: (TS22, RNA in situ) PMID:14681479; (TS28, RT-PCR)
- Anapc13: (TS28, knock-in reporter) PMID:24194600
- Laptm4a: (TS28, RT-PCR)
- Thsd7a (thrombospondin, type I, domain containing 7A): (TS28, knock-in reporter) PMID:24194600
- Bmal1: (TS23, RNA in situ) PMID:21267068
- Kcna1 (potassium voltage-gated channel, shaker-related subfamily, member 1): (TS22, RNA in situ) PMID:9671659
- Chga: (TS28, RT-PCR); (TS23, RNA in situ) PMID:21267068
- Nrip1: (TS22, RNA in situ) PMID:14681479
- Oat: (TS22, RNA in situ) PMID:14681479
- Mylip: (TS28, knock-in reporter) PMID:24194600; (TS22, RNA in situ) PMID:14681479
- Pfdn6: (TS28, knock-in reporter) PMID:24194600
- Gimap8: (TS28, knock-in reporter) PMID:24194600
- Pnrc1: (TS22, RNA in situ) PMID:14681479
- Tsg101: (TS28, RT-PCR)
- Cdh4: (TS22, RNA in situ) PMID:14681479
- Kcnh1: (TS28, RT-PCR)
- Ppp4r2: (TS28, knock-in reporter) PMID:24194600
- Wt1: (TS22, RNA in situ) PMID:14681479
- AI837181: (TS28, knock-in reporter) PMID:24194600
- Scd3: (TS23, RNA in situ) PMID:21267068
- Map3k12: (TS22, RNA in situ) PMID:14681479
- Fmc1: (TS28, knock-in reporter) PMID:24194600
- Nr1d2: (TS22, RNA in situ) PMID:14681479
- Notch1: (TS28, RT-PCR)
- Aff4: (TS22, RNA in situ) PMID:14681479
- Pink1 (PTEN induced putative kinase 1): (TS28, knock-in reporter) PMID:24194600
- Fbxo31: (TS28, knock-in reporter) PMID:24194600
- Col4a1: (TS28, RT-PCR); (TS22, RNA in situ) PMID:14681479
- Tmprss2: (TS28, RT-PCR) PMID:20152175
- Ei24: (TS28, RT-PCR)
- Myl4: (TS28, RT-PCR)
- Fgf11: (TS22, RNA in situ) PMID:14681479
- Ascl2: (TS22, RNA in situ) PMID:14681479
- Srgap3: (TS22, RNA in situ) PMID:14681479
- Mrpl22: (TS28, knock-in reporter) PMID:24194600
- Fbxo41: (TS28, knock-in reporter) PMID:24194600
- B4gat1: (TS28, knock-in reporter) PMID:24194600
- Fzd7: (TS23, RNA in situ) PMID:21267068; (TS22, RNA in situ) PMID:14681479
- Drd3: (TS28, RT-PCR)
- Lap3: (TS22, RNA in situ) PMID:14681479
- Lrrc3: (TS22, RNA in situ) PMID:14681479
- Lhx6: (TS22, RNA in situ) PMID:14681479
- Wdr12: (TS28, knock-in reporter) PMID:24194600
- Aldh3a2: (TS22, RNA in situ) PMID:14681479
- Actc1: (TS22, RNA in situ) PMID:14681479
- Zfp354a: (TS28, RT-PCR)
- Bub1: (TS22, RNA in situ) PMID:14681479
- Erh: (TS22, RNA in situ) PMID:14681479
- Pcdha: (TS22, RNA in situ) PMID:14681479
- Tnni3 (troponin I, cardiac 3): (TS22, RNA in situ) PMID:14681479
- Foxl1: (TS22, RNA in situ) PMID:14681479
- Xpnpep3: (TS28, knock-in reporter) PMID:24194600
- Mmut: (TS20, RNA in situ) PMID:23022071
- Gsta4: (TS23, RNA in situ) PMID:21267068; (TS22, RNA in situ) PMID:14681479
- Rnf31 (ring finger protein 31): (TS28, knock-in reporter) PMID:24194600
- Septin7: (TS22, RNA in situ) PMID:14681479
- Nme1: (TS28, northern) PMID:10452942; (TS26, RNA in situ) PMID:10452942; 1 more
- Fshb: (TS27, RNA in situ) PMID:8027530; (TS25, RT-PCR) PMID:17392792; 12 more
- Ugt2b34: (TS22, RNA in situ) PMID:14681479
- Htr1d: (TS28, RT-PCR)
- Capn7: (TS28, RT-PCR); (TS28, knock-in reporter)
- Fgf8: (TS22, RNA in situ) PMID:16123981; (TS22, RNA in situ) PMID:14681479; 1 more
- Lhb: (TS27, RT-PCR) PMID:16384867; (TS26, RT-PCR) PMID:25915183; 19 more
- Bambi (BMP and activin membrane-bound inhibitor): (TS28, knock-in reporter) PMID:24194600; (TS22, RNA in situ) PMID:14681479
- Cfap410: (TS22, RNA in situ) PMID:14681479
- Stx3 (syntaxin 3): (TS28, knock-in reporter) PMID:24194600
- Lrpap1: (TS23, RNA in situ) PMID:7514554
- Pla2g12a: (TS22, RNA in situ) PMID:14681479
- Acly: (TS22, RNA in situ) PMID:14681479
- Pip5k1a: (TS22, RNA in situ) PMID:14681479
- Esrra: (TS28, RT-PCR)
- Rxrg: (TS23, RNA in situ) PMID:7708713; (TS22, RNA in situ) PMID:14681479; 1 more
- Mgst1: (TS23, RNA in situ) PMID:21267068; (TS22, RNA in situ) PMID:14681479
- Sema3c: (TS22, RNA in situ) PMID:14681479
- Igfbp5: (TS22, RNA in situ) PMID:11944940
- Tspan2: (TS23, RNA in situ) PMID:21267068
- Sars1: (TS28, knock-in reporter) PMID:24194600
- Dhx40: (TS28, knock-in reporter) PMID:24194600
- Nfatc4: (TS23, RNA in situ) PMID:21267068
- Acad9: (TS22, RNA in situ) PMID:14681479
- Gnpat: (TS22, RNA in situ) PMID:14681479
- Sema4g: (TS22, RNA in situ) PMID:10495281
- Slco4c1: (TS22, RNA in situ) PMID:14681479
- Dnajc9: (TS28, knock-in reporter) PMID:24194600
- Gsdme: (TS28, RT-PCR)
- Clu: (TS22, RNA in situ) PMID:14681479
- Acvr2b: (TS27, RT-PCR) PMID:16384867
- Kitl: (TS22, RNA in situ) PMID:14681479
- Wnt8a: (TS23, RNA in situ) PMID:21267068; (TS22, RNA in situ) PMID:14681479
- Pitx3: (TS20, RNA in situ) PMID:9371841
- Rbms1: (TS28, knock-in reporter) PMID:24194600
- Kcnj15: (TS22, RNA in situ) PMID:14681479
- Rfc1 (replication factor C (activator 1) 1): (TS28, knock-in reporter) PMID:24194600
- Pds5a: (TS22, RNA in situ) PMID:14681479
- Bag1: (TS28, RT-PCR)
- Cited2: (TS22, RNA in situ) PMID:14681479
- Llgl1: (TS22, RNA in situ) PMID:14681479
- Sgta: (TS28, knock-in reporter) PMID:24194600
- Rrm1: (TS28, knock-in reporter) PMID:24194600; (TS22, RNA in situ) PMID:14681479
- Ifng (interferon gamma): (TS28, knock-in reporter) PMID:24194600
- Tspyl2: (TS21, immunohistochemistry) PMID:12619135; (TS23, immunohistochemistry) PMID:12619135; 2 more
- Syt5: (TS22, RNA in situ) PMID:14681479
- Lifr: (TS28, knock-in reporter) PMID:24194600
- Htr7: (TS28, RT-PCR)
- Yod1 (YOD1 deubiquitinase): (TS28, knock-in reporter) PMID:24194600
- Prpf40a (pre-mRNA processing factor 40A): (TS22, RNA in situ) PMID:14681479
- Rbm4b: (TS28, knock-in reporter) PMID:24194600
- Lin28a: (TS20, RT-PCR) PMID:22844247; (TS23, RT-PCR) PMID:22844247; 1 more
- Tnxb: (TS28, knock-in reporter) PMID:24194600
- Ckmt1: (TS22, RNA in situ) PMID:14681479
- Cops5: (TS21, RNA in situ) PMID:15183309; (TS24, RNA in situ) PMID:15183309
- Mtcl3: (TS22, RNA in situ) PMID:14681479
- Ptbp2: (TS22, RNA in situ) PMID:14681479
- Dnajc2: (TS28, RT-PCR)
- Fbxo4: (TS23, RNA in situ) PMID:21267068
- Mogs: (TS28, knock-in reporter) PMID:24194600
- Postn: (TS24, immunohistochemistry) PMID:18040074; (TS20, immunohistochemistry) PMID:18040074; 1 more
- Klhdc7a: (TS28, knock-in reporter) PMID:24194600
- Ccnd1: (TS28, RT-PCR); (TS28, RT-PCR) PMID:22154697
- Klf3: (TS28, RT-PCR)
- Scamp5: (TS28, knock-in reporter) PMID:24194600
- Apbb1: (TS22, RNA in situ) PMID:14681479
- Auts2: (TS22, RNA in situ) PMID:14681479
- Dusp14: (TS22, RNA in situ) PMID:14681479
- Prrx2: (TS22, RT-PCR) PMID:19121383; (TS20, RT-PCR) PMID:19121383; 1 more
- Bace2: (TS22, RNA in situ) PMID:14681479
- Gcsam: (TS28, RT-PCR)
- Fastkd5 (FAST kinase domains 5): (TS28, knock-in reporter) PMID:24194600
- Rexo4 (REX4, 3'-5' exonuclease): (TS28, knock-in reporter) PMID:24194600
- Cd2: (TS28, RT-PCR)
- Ankrd24: (TS23, RNA in situ) PMID:21267068
- Abi1: (TS28, RT-PCR)
- Vps35: (TS28, RT-PCR)
- Sec11a: (TS22, RNA in situ) PMID:14681479
- Slc4a8: (TS22, RNA in situ) PMID:14681479
- Cdh11: (TS22, RNA in situ) PMID:14681479
- Notch4: (TS28, RT-PCR)
- Rptor: (TS28, knock-in reporter) PMID:24194600
- Ywhae: (TS22, RNA in situ) PMID:14681479
- Atosa: (TS23, RNA in situ) PMID:21267068
- Trpc6: (TS28, knock-in reporter) PMID:24194600
- Btg2: (TS28, knock-in reporter) PMID:24194600
- Fgf14: (TS22, RNA in situ) PMID:14681479; (TS22, RNA in situ) PMID:17953485
- Crym: (TS28, knock-in reporter) PMID:24194600
- Pibf1: (TS28, knock-in reporter) PMID:24194600
- Itga6: (TS28, RT-PCR)
- Il6ra: (TS28, knock-in reporter) PMID:24194600
- Map2k4: (TS22, RNA in situ) PMID:14681479
- Oxtr (oxytocin receptor): (TS28, knock-in reporter) PMID:24194600
- Cp: (TS28, RT-PCR)
- Tshr: (TS21, RNA in situ) PMID:38246572
- Tlr2: (TS28, RT-PCR)
- Snai2: (TS22, immunohistochemistry) PMID:18996108
- Stam2: (TS22, knock-in reporter) PMID:22143071; (TS23, knock-in reporter) PMID:22143071; 4 more
- Fzd10: (TS28, RT-PCR)
- Psen1: (TS28, knock-in reporter) PMID:24194600; (TS28, RT-PCR)
- Entpd4: (TS22, RNA in situ) PMID:14681479
- Dlx3 (distal-less homeobox 3): (TS22, RNA in situ) PMID:14681479
- Plag1: (TS28, knock-in reporter) PMID:15606491; (TS23, RNA in situ) PMID:15606491
- Wbp1l: (TS28, knock-in reporter) PMID:24194600
- Pmepa1: (TS28, knock-in reporter) PMID:24194600
- Elmod2 (ELMO/CED-12 domain containing 2): (TS28, knock-in reporter) PMID:24194600
- Ptger3: (TS28, RT-PCR)
- Ndufa10: (TS22, RNA in situ) PMID:14681479
- Tgfbr3l: (TS23, RNA in situ) PMID:35957608; (TS28, RNA in situ) PMID:35957608; 2 more
- Herc3: (TS23, RNA in situ) PMID:21267068
- Lypd9: (TS23, RNA in situ) PMID:21267068
- Btrc: (TS28, knock-in reporter) PMID:24194600
- Alg10: (TS28, knock-in reporter) PMID:24194600
- Drg2: (TS28, northern) PMID:10552926
- Arnt: (TS23, RNA in situ) PMID:12502753; (TS27, RNA in situ) PMID:12502753; 2 more
- Adamts4: (TS28, RT-PCR)
- Adam21: (TS28, RT-PCR)
- Pou1f1: (TS24, RNA in situ) PMID:11731482; (TS28, RNA in situ) PMID:8755540; 18 more
- Firre: (TS22, RNA in situ) PMID:24463464
- Cep250: (TS28, RT-PCR)
- Tac2 (tachykinin 2): (TS28, RT-PCR)
- Rbm4: (TS22, RNA in situ) PMID:14681479
- Stk16: (TS28, knock-in reporter) PMID:24194600
- Acsl5: (TS28, knock-in reporter) PMID:24194600; (TS22, RNA in situ) PMID:14681479
- Dnajc7: (TS28, knock-in reporter) PMID:24194600
- Cox15: (TS28, knock-in reporter) PMID:24194600
- Slc13a1: (TS22, RNA in situ) PMID:14681479
- Ptprd: (TS22, RNA in situ) PMID:14681479
- Rtkn: (TS28, RT-PCR)
- Rgp1: (TS28, knock-in reporter) PMID:24194600
- Vegfa (vascular endothelial growth factor A): (TS23, RNA in situ) PMID:7647376; (TS28, western) PMID:12032352; 2 more
- Ilk: (TS28, RT-PCR); (TS28, knock-in reporter) PMID:24194600
- Sfxn1: (TS28, knock-in reporter) PMID:24194600
- Bicdl1: (TS28, knock-in reporter) PMID:24194600
- Dram2 (DNA-damage regulated autophagy modulator 2): (TS28, knock-in reporter) PMID:24194600
- Sstr4 (somatostatin receptor 4): (TS28, RT-PCR)
- Pepd: (TS28, RT-PCR)
- Ncbp3: (TS28, knock-in reporter) PMID:24194600
- Mirlet7c-1: (TS21, RT-PCR) PMID:22844247; (TS25, RT-PCR) PMID:22844247; 4 more
- Sp1: (TS26, immunohistochemistry) PMID:14576192
- Anxa11: (TS22, RNA in situ) PMID:14681479
- Usp14: (TS28, knock-in reporter) PMID:24194600
- Pmel: (TS22, RNA in situ) PMID:14681479
- Chrd: (TS22, RNA in situ) PMID:14681479
- Jag2: (TS28, knock-in reporter) PMID:24194600
- Ctso: (TS28, knock-in reporter) PMID:24194600
- Nid1: (TS28, RT-PCR)
- Rars2: (TS23, RNA in situ) PMID:21267068
- Ing2 (inhibitor of growth family, member 2): (TS28, knock-in reporter) PMID:24194600
- Atp6v1d: (TS22, RNA in situ) PMID:14681479
- Gm20186: (TS22, RNA in situ) PMID:14681479
- Gmpr2 (guanosine monophosphate reductase 2): (TS22, RNA in situ) PMID:14681479
- Pafah1b2: (TS22, RNA in situ) PMID:14681479; (TS28, RT-PCR)
- Ndufb3: (TS22, RNA in situ) PMID:14681479
- Etfa: (TS22, RNA in situ) PMID:14681479
- Acadl: (TS22, RNA in situ) PMID:14681479
- Acsl3: (TS22, RNA in situ) PMID:14681479
- Vip: (TS28, RT-PCR)
- Ccdc28a: (TS28, knock-in reporter) PMID:24194600
- Ino80d: (TS28, knock-in reporter) PMID:24194600
- Lrig1: (TS22, RNA in situ) PMID:14681479
- Tmed3: (TS28, knock-in reporter) PMID:24194600
- Gsk3b: (TS28, RT-PCR); (TS23, RNA in situ) PMID:21267068
- Rad1: (TS28, knock-in reporter) PMID:24194600
- Tmx2: (TS28, knock-in reporter) PMID:24194600
- Zbtb16: (TS22, RNA in situ) PMID:14681479
- Ylpm1: (TS28, knock-in reporter) PMID:24194600
- Epha4: (TS22, RNA in situ) PMID:14681479
- Irak2: (TS28, knock-in reporter) PMID:24194600
- Heg1: (TS28, knock-in reporter) PMID:24194600
- Cdc50b (cell division cycle 50 P4-ATPase accessory subunit B): (TS28, knock-in reporter) PMID:24194600
- Dlst: (TS22, RNA in situ) PMID:17626619; (TS22, RNA in situ) PMID:14681479
- Adam23: (TS28, RT-PCR) PMID:24589776
- Nfat5 (nuclear factor of activated T cells 5): (TS23, RNA in situ) PMID:21267068
- Gosr2: (TS28, knock-in reporter) PMID:24194600
- Pnck: (TS22, RNA in situ) PMID:17953485; (TS22, RNA in situ) PMID:14681479
- Ptprk: (TS26, RNA in situ) PMID:9510027
- Zzef1: (TS28, knock-in reporter) PMID:24194600
- Alas2: (TS28, RT-PCR)
- Gck: (TS28, RT-PCR); (TS22, RNA in situ) PMID:14681479; 1 more
- Elf1: (TS22, RNA in situ) PMID:14681479
- Cyp4f13: (TS22, RNA in situ) PMID:14681479
- Prkab2: (TS28, knock-in reporter) PMID:24194600
- Meox2: (TS22, RT-PCR) PMID:19121383; (TS20, RT-PCR) PMID:19121383; 1 more
- Entpd3 (ectonucleoside triphosphate diphosphohydrolase 3): (TS22, RNA in situ) PMID:14681479
- Fnbp1l: (TS23, RNA in situ) PMID:21267068
- Slc2a3: (TS28, RT-PCR)
- Ficd: (TS28, knock-in reporter) PMID:24194600
- Ctnna1: (TS22, RNA in situ) PMID:14681479
- Ttc3: (TS22, RNA in situ) PMID:14681479
- Efs: (TS28, RT-PCR)
- Ctsq (cathepsin Q): (TS28, RT-PCR) PMID:24391757
- Adar (adenosine deaminase, RNA-specific): (TS22, RNA in situ) PMID:14681479; (TS28, knock-in reporter) PMID:24194600
- Klf14: (TS28, knock-in reporter) PMID:24194600
- Mirg: (TS23, RNA in situ) PMID:22033866
- Slc35h1: (TS28, knock-in reporter) PMID:24194600; (TS22, RNA in situ) PMID:14681479
- Pcdhg: (TS22, RNA in situ) PMID:14681479
- Gas1: (TS28, RT-PCR); (TS22, RNA in situ) PMID:14681479
- Acvrl1: (TS28, RT-PCR)
- Mtmr7: (TS22, RNA in situ) PMID:14681479; (TS23, RNA in situ) PMID:21267068
- Bzw2: (TS28, knock-in reporter) PMID:24194600
- Cux1: (TS22, RNA in situ) PMID:14681479
- Pds5b: (TS22, RNA in situ) PMID:14681479
- Dsc2: (TS28, RT-PCR)
- Por: (TS22, RNA in situ) PMID:14681479
- Sh3bgr (SH3-binding domain glutamic acid-rich protein): (TS22, RNA in situ) PMID:14681479
- Cd40: (TS28, RT-PCR)
- Bri3: (TS28, RT-PCR) PMID:11161784
- Itga7: (TS28, RT-PCR)
- Prim2: (TS22, RNA in situ) PMID:14681479
- Mrps25: (TS28, knock-in reporter) PMID:24194600
- Parva: (TS22, RNA in situ) PMID:14681479
- Trit1: (TS28, knock-in reporter) PMID:24194600; (TS22, RNA in situ) PMID:14681479
- Psmf1: (TS28, knock-in reporter) PMID:24194600
- Atp5f1a: (TS22, RNA in situ) PMID:14681479
- Dhx30: (TS28, knock-in reporter) PMID:24194600
- Gpr19: (TS28, RT-PCR)
- Dpf1: (TS28, knock-in reporter) PMID:24194600
- Mfng: (TS22, RNA in situ) PMID:14681479; (TS23, RNA in situ) PMID:21267068
